positive regulation of termination of RNA polymerase II transcription
Canis lupus familiaris, Gene Ontology annotations

Any process that activates or increases the frequency, rate or extent of termination of RNA polymerase II transcription.

Identifier: GO:1904595
Synonyms: positive regulation of RNA 3'-end formation by RNA polymerase II; positive regulation of RNA polymerase II transcription termination; positive regulation of transcription termination from Pol II promoter; positive regulation of transcription termination from RNA polymerase II promoter; up regulation of RNA 3'-end formation by RNA polymerase II; up regulation of RNA polymerase II transcription termination
Parent terms: is a positive regulation of termination of DNA-templated transcription; is a regulation of termination of RNA polymerase II transcription
Regulates: positively regulates termination of RNA polymerase II transcription
Child terms with annotated genes: positive regulation of termination of RNA polymerase II transcription, poly(A)-coupled (6)
Aspect: biological process
Evidence codes: IEA electronic annotation

Genes annotated directly (1):
- WNK1 (WNK lysine deficient protein kinase 1): involved in, IEA

Further genes annotated to more specific terms (6):
A0A8I3MLK6, A0A8I3QRP8, LOC100684762, LOC488909, PPP1R10, SETX
